Organism: Rattus norvegicus
Source: Gene Ontology annotations
Aspect: biological process
Evidence codes: IDA direct assay; IEA electronic annotation; IMP mutant phenotype; ISO sequence orthology

Genes annotated directly (5):
- Adcy10 (adenylate cyclase 10): involved in, IDA PMID:23729662
- Atf4 (activating transcription factor 4): acts upstream of or within, ISO
- Sod2 (superoxide dismutase 2): involved in, IEA; ISO
- Grp (gastrin releasing peptide): involved in, IMP PMID:32192106
- Mir125a (microRNA 125a): involved in, IDA PMID:29700287

Genes annotated directly: involved in, ISO (9):
E2f3, Mfn2, Mir1, Mir140, Mir1a-1, Mir24-1, Mir24-2, Pdcd4, Pparg

GO term: positive regulation of vascular associated smooth muscle cell apoptotic process
Any process that activates or increases the frequency, rate or extent of vascular associated smooth muscle cell apoptotic process.
Identifier: GO:1905461
Synonyms: positive regulation of vascular smooth muscle cell apoptotic process; positive regulation of VSMC apoptotic process; up regulation of vascular associated smooth muscle cell apoptotic process; up regulation of vascular smooth muscle cell apoptotic process; up regulation of VSMC apoptotic process; up-regulation of vascular associated smooth muscle cell apoptotic process
Parent terms: is a positive regulation of smooth muscle cell apoptotic process; is a regulation of vascular associated smooth muscle cell apoptotic process
Regulates: positively regulates vascular associated smooth muscle cell apoptotic process
